Memory Disorders
Rattus norvegicus, Rat Genome Database disease ontology annotations

Disturbances in registering an impression, in the retention of an acquired impression, or in the recall of an impression. Memory impairments are associated with DEMENTIA; CRANIOCEREBRAL TRAUMA; ENCEPHALITIS; ALCOHOLISM (see also ALCOHOL AMNESTIC DISORDER); SCHIZOPHRENIA; and other conditions.

Identifier: DOID:9008023
Synonyms: Age-Related Memory Disorder; Age Related Memory Disorders; Cognitive Retention Disorder; Cognitive Retention Disorders; Memory Deficit; Memory Deficits
Parent terms: is a Neurobehavioral Manifestations
Child terms with annotated genes: amnestic disorder (27); Wernicke-Korsakoff syndrome (2)
Evidence codes: IDA direct assay; IEP expression pattern; IMP mutant phenotype; ISO sequence orthology

Genes annotated directly (238):
- Col5a1: ISO from ClinVar PMID:25741868
- Wac: ISO from ClinVar PMID:25741868
- Egr1: treatment, IEP PMID:22192600
- Rpgrip1l: ISO from ClinVar PMID:28492532
- Lyn: ISO from ClinVar PMID:28492532
- Notch3: ISO from ClinVar PMID:11102981
- Ndufaf7: ISO from ClinVar PMID:25741868
- Agrn: ISO from ClinVar PMID:28492532
- Nr3c1: treatment, IMP PMID:23159706
- Slc17a7: ISO from CTD PMID:21295146
- Plekhg5: ISO from ClinVar PMID:28492532
- Kbtbd13: ISO from ClinVar PMID:28492532
- Stat3: ISO from CTD PMID:17928813
- Dnmt3a: ISO from ClinVar PMID:28492532
- Igf2: ISO from CTD PMID:21270887 | treatment, IEP PMID:24012657
- Prdm16: ISO from ClinVar PMID:24033266
- Cd40lg: ISO from ClinVar PMID:10366125
- Usp9x: ISO from ClinVar PMID:28492532
- Apc: ISO from ClinVar PMID:25741868
- Prkn: ISO from CTD PMID:12915482
- Tph2: ISO PMID:26013962
- Il23r: ISO from ClinVar PMID:28492532
- Sucla2 (succinate-CoA ligase ADP-forming subunit beta): ISO from ClinVar PMID:25741868
- Fbn2: ISO from ClinVar PMID:24033266
- Atp2a1: ISO from ClinVar PMID:28492532
- Htr7: ISO from CTD PMID:21859099
- Dlat (dihydrolipoamide S-acetyltransferase): ISO from ClinVar PMID:28492532
- Apoc1: ISO PMID:11714102
- Ncam1: treatment, IEP PMID:16207289
- Hdac2 (histone deacetylase 2): treatment, ISO PMID:22388814
- Ins2 (insulin 2): ISO from CTD PMID:9264093
- Ube3a: ISO from ClinVar PMID:11748306
- Pycr1: ISO from ClinVar PMID:25741868
- Gabra5 (gamma-aminobutyric acid type A receptor subunit alpha 5): ISO from CTD PMID:20180861
- Htr2a: ISO from CTD PMID:29294249
- Atp7b (ATPase copper transporting beta): ISO from ClinVar PMID:18373411
- Csgalnact1: ISO from ClinVar PMID:28492532
- Npc1: ISO from ClinVar PMID:10521290
- mt-Co1: ISO from ClinVar PMID:15647368
- Abca4: ISO from ClinVar PMID:10413692
- Cacna1a: ISO from ClinVar PMID:25741868
- Mif: ISO from CTD PMID:20177408
- Hrh3 (histamine receptor H3): ISO from CTD PMID:16488453
- Ift74: ISO from ClinVar PMID:25741868
- Prl: ISO from CTD PMID:36100143
- Clcn4: ISO from ClinVar PMID:25741868
- Slc19a2: ISO from ClinVar PMID:25741868
- Gfer: ISO from ClinVar PMID:25741868
- Sphk2: ISO from CTD PMID:24859201
- Rfx7: ISO from ClinVar PMID:25741868
- Cpt2: ISO from ClinVar PMID:10090476
- Nsf: IEP PMID:16039622
- Far1: ISO from ClinVar PMID:25741868
- Kcnq3: ISO from ClinVar PMID:28492532
- Mapt: IDA PMID:15524282; ISO from ClinVar PMID:10202939; ISO from CTD PMID:12368474
- Scn8a: ISO from ClinVar PMID:25741868
- Cacna1h: ISO from ClinVar PMID:25741868
- Comt: ISO from CTD PMID:28195063
- Myorg: ISO from ClinVar PMID:25741868
- Mapk3 (mitogen activated protein kinase 3): treatment, IDA PMID:26822402; ISO PMID:29157831
- Phip: ISO from ClinVar PMID:16199547
- Eln: ISO from ClinVar PMID:10942104
- Abl1 (ABL proto-oncogene 1, non-receptor tyrosine kinase): treatment, IMP PMID:18559370; ISO PMID:18559370
- Sos2: ISO from ClinVar PMID:28492532
- Cubn: ISO from ClinVar PMID:25741868
- Cpe: ISO PMID:18570185
- Vcp: ISO from ClinVar PMID:15034582
- Mapk1: treatment, IDA PMID:26822402; ISO PMID:29157831
- Nrxn1: ISO from ClinVar PMID:25741868
- Drp2: ISO from ClinVar PMID:25741868
- Ighmbp2: ISO from ClinVar PMID:28492532
- Stk11 (serine/threonine kinase 11): ISO from ClinVar PMID:25741868
- Coro1a: ISO from ClinVar PMID:28492532
- Chrnb2: ISO from ClinVar PMID:26467025
- Abcb4: ISO from ClinVar PMID:17726488
- Cln8: ISO from ClinVar PMID:28492532
- Mrpl3: ISO from ClinVar PMID:28492532
- Tsc2: ISO from ClinVar PMID:22903760
- Emc1: ISO from ClinVar PMID:25741868
- Brat1 (BRCA1-associated ATM activator 1): ISO from ClinVar PMID:22279524
- Bcl2: ISO from CTD PMID:17967740
- Arhgef9 (Cdc42 guanine nucleotide exchange factor 9): ISO from ClinVar PMID:28492532
- Clpb: ISO from ClinVar PMID:25597511
- Col12a1: ISO from ClinVar PMID:25741868
- Drd2: ISO from CTD PMID:21592505
- Dsp: ISO from ClinVar PMID:25741868
- Crat: ISO from ClinVar PMID:28492532
- Caly: ISO from CTD PMID:30753204
- Ryr2: ISO from ClinVar PMID:23861362
- Zbtb20: ISO from ClinVar PMID:25741868
- Scn11a: ISO from ClinVar PMID:25741868
- Mfn2: ISO from ClinVar PMID:28492532
- Spop: ISO from ClinVar PMID:25741868
- Pik3cd (phosphatidylinositol-4,5-bisphosphate 3-kinase, catalytic subunit delta): ISO from ClinVar PMID:25741868
- Il1b: ISO from CTD PMID:21290410
- Slc6a1: ISO from ClinVar PMID:25741868
- Nadk2: ISO from ClinVar PMID:28492532
- Lrsam1: ISO from ClinVar PMID:25741868
- Npy: ISO from CTD PMID:2611661
- Smarcal1: ISO from ClinVar PMID:25741868
- Akap5 (A-kinase anchoring protein 5): ISO from CTD PMID:18711127
- App: ISO from ClinVar PMID:11528419; ISO from CTD PMID:15364477
- Th (tyrosine hydroxylase): IEP PMID:16039622
- Med12: ISO from ClinVar PMID:28492532
- Ears2: ISO from ClinVar PMID:22492562
- Lnpep: ISO from CTD PMID:11730987
- Rel: ISO from CTD PMID:20477932
- Bdnf: IEP PMID:34427953; ISO PMID:30277635 | treatment, IEP PMID:26822402; IEP PMID:29704550; IEP PMID:32157827; 1 more
- Ntrk2: treatment, IDA PMID:32157827
- Chek2: ISO from ClinVar PMID:10617473
- Tcap: ISO from ClinVar PMID:23861362
- Slc6a4: ISO from CTD PMID:18661256
- Wwox: ISO from ClinVar PMID:28492532
- Sptan1: ISO from ClinVar PMID:28492532
- Magi2: ISO from CTD PMID:25653350
- Erbin: ISO from ClinVar PMID:28492532
- Kcna2: ISO from ClinVar PMID:28492532
- Max: ISO from ClinVar PMID:25741868
- Ntf4: ISO PMID:10869436
- mt-Atp6: ISO from ClinVar PMID:25741868
- Ccdc78 (coiled-coil domain containing 78): ISO from ClinVar PMID:28492532
- Cx3cr1: IMP PMID:23855980
- Tbx1: ISO from ClinVar PMID:28492532
- Col3a1 (collagen type III alpha 1 chain): ISO from ClinVar PMID:17576681
- Tmem126b: ISO from ClinVar PMID:25741868
- Hif1a: treatment, ISO PMID:22547371
- Braf (B-Raf proto-oncogene, serine/threonine kinase): ISO from ClinVar PMID:16439621
- Psen2 (presenilin 2): ISO from ClinVar PMID:28492532
- Htr1a: ISO from CTD PMID:12591222 | treatment, IEP PMID:25817367
- Aldh18a1: ISO from ClinVar PMID:28492532
- Htr6: ISO from CTD PMID:19733250
- Ryr1: ISO from ClinVar PMID:11873057
- Scn4a: ISO from ClinVar PMID:1310898
- Mylk: ISO from ClinVar PMID:25741868
- Dmd (dystrophin): ISO from ClinVar PMID:28492532
- Grpr: ISO from CTD PMID:17097693
- Cacna1d: IDA PMID:12591156
- Syp: ISO from CTD PMID:21295146
- Kdm5c: ISO from ClinVar PMID:28492532
- Acadsb (acyl-CoA dehydrogenase, short/branched chain): ISO from ClinVar PMID:28492532
- RT1-Hb-ps1: ISO from CTD PMID:14975599
- Col9a1: ISO from ClinVar PMID:28492532
- Brip1: ISO from ClinVar PMID:28492532
- Nexmif: ISO from ClinVar PMID:28492532
- Cdk13: ISO from ClinVar PMID:25741868
- Git1: ISO from CTD PMID:21499268
- Scn2a: ISO from ClinVar PMID:25741868
- Akt1 (AKT serine/threonine kinase 1): treatment, ISO PMID:29157831
- Lzts1: ISO from ClinVar PMID:28492532
- Mdk: ISO from CTD PMID:19217924
- Nqo2: ISO from CTD PMID:20861374
- B4galt7 (beta-1,4-galactosyltransferase 7): ISO from ClinVar PMID:28492532
- Sigmar1: ISO from CTD PMID:15451042
- Adra1a: IDA PMID:20974230
- Col1a1: ISO from ClinVar PMID:16786509
- Spg11: ISO from ClinVar PMID:25741868
- Suclg2: ISO from ClinVar PMID:28492532
- Flna: ISO from ClinVar PMID:25741868
- Kl: ISO from CTD PMID:25309793
- Acta2: ISO from ClinVar PMID:25741868
- Polg: ISO from ClinVar PMID:25741868
- Apoe: ISO PMID:11714102; ISO PMID:8584214
- Scnn1b: ISO from ClinVar PMID:25741868
- Msh3: ISO from ClinVar PMID:25741868
- Adk: ISO PMID:22521820
- Itgam: ISO from ClinVar PMID:25741868
- Dst (dystonin): ISO from ClinVar PMID:25741868
- Trpv4: ISO from ClinVar PMID:15152081
- Tcf12: ISO from ClinVar PMID:23354436
- Brca2: ISO from ClinVar PMID:10882858
- Ntrk1 (neurotrophic receptor tyrosine kinase 1): ISO from ClinVar PMID:25741868
- Ache: ISO from CTD PMID:18599028
- Acp5: ISO from ClinVar PMID:28492532
- Pacs1: ISO from ClinVar PMID:28492532
- Pnoc: ISO from CTD PMID:10401555
- Slc2a10: ISO from ClinVar PMID:17935213
- Slc6a3: ISO from CTD PMID:17992686
- Avp: ISO from CTD PMID:11553362
- Dnmt1: ISO from ClinVar PMID:28492532
- Tpp1: ISO from ClinVar PMID:28492532
- Gjb2: ISO from ClinVar PMID:10376574
- Arsa: ISO from ClinVar PMID:11777924
- Ggcx: ISO from ClinVar PMID:18800149
- Chd2: ISO from ClinVar PMID:25741868
- Cdh23: ISO from ClinVar PMID:28492532
- Dguok (deoxyguanosine kinase): ISO from ClinVar PMID:25741868
- Plec: ISO from ClinVar PMID:25741868
- Plcg1: treatment, IDA PMID:32157827
- Hgsnat: ISO from ClinVar PMID:25741868
- Pitrm1: ISO from ClinVar PMID:25741868
- Cdh1: ISO from ClinVar PMID:25741868
- Igf1: ISO from CTD PMID:34632857
- Nlrp3: ISO from ClinVar PMID:11687797
- Creb1: IEP PMID:14670355; IEP PMID:34427953 | treatment, IDA PMID:16598705; IDA PMID:26822402; IDA PMID:29704550; 1 more
- Asah1: ISO from ClinVar PMID:25741868
- Kcnq1 (potassium voltage-gated channel subfamily Q member 1): ISO from ClinVar PMID:15466642
- Fkrp: ISO from ClinVar PMID:25741868
- Chrm1: ISO PMID:12483218; ISO from CTD PMID:21682298
- Fbn1 (fibrillin 1): ISO from ClinVar PMID:15062093
- Ace: IMP PMID:21864581; ISO from GAD PMID:15118671
- Clcn1: ISO from ClinVar PMID:10737121
- Col4a1 (collagen type IV alpha 1 chain): ISO from ClinVar PMID:23225343
- Slc39a13: ISO from ClinVar PMID:28492532
- Tyrobp: ISO from ClinVar PMID:17576681
- Opa3: ISO from ClinVar PMID:25741868
- Chrna7: ISO from CTD PMID:18848931
- Notch1: ISO from ClinVar PMID:18593716
- Dscaml1: ISO from ClinVar PMID:28492532
- Pold1: ISO from ClinVar PMID:25741868
- Anapc2: ISO PMID:21191042
- Yars2: ISO from ClinVar PMID:25741868
- Cnr1: ISO from CTD PMID:29294249
- Nos1: IMP PMID:17549628
- Atl1 (atlastin GTPase 1): ISO from ClinVar PMID:21336785
- Kit: ISO from ClinVar PMID:25741868
- Slc17a6: ISO from CTD PMID:21295146
- Elp1: ISO from ClinVar PMID:28492532
- Shank3: ISO from ClinVar PMID:25741868
- Dsg2: ISO from ClinVar PMID:23861362
- Nsd2: ISO from ClinVar PMID:25741868
- Pnpt1: ISO from ClinVar PMID:24088041
- Ttc21b: ISO from ClinVar PMID:21258341
- Nus1: ISO from ClinVar PMID:25741868
- Chd1: ISO from CTD PMID:30728766
- Pik3r2: ISO from ClinVar PMID:28492532
- Psen1: ISO from ClinVar PMID:16752394; ISO from CTD PMID:25213453
- Mpo: ISO from ClinVar PMID:15108282
- Agap2: ISO PMID:21632930
- Acads: ISO from ClinVar PMID:19800078
- Ngly1: ISO from ClinVar PMID:28492532
- Pole: ISO from ClinVar PMID:25741868
- Pten: ISO from ClinVar PMID:25741868
- Myo18b: ISO from ClinVar PMID:28492532
- Vegfa: ISO from CTD PMID:20801723
- Coasy: ISO from ClinVar PMID:25741868
- Blm: ISO from ClinVar PMID:25741868
- Tlk2: ISO from ClinVar PMID:28492532
- Syn1: ISO from ClinVar PMID:25741868

Genes annotated directly: ISO from ClinVar (29):
- Cask (calcium/calmodulin dependent serine protein kinase)
- Ptrh2 (peptidyl-tRNA hydrolase 2)
- Ltbp4 (latent transforming growth factor beta binding protein 4)
- Pomt2 (protein-O-mannosyltransferase 2)
- Scaf1 (SR-related CTD-associated factor 1)
- Hnrnpu (heterogeneous nuclear ribonucleoprotein U)
- Mfn1 (mitofusin 1)
- Pnpla3 (patatin like domain 3, 1-acylglycerol-3-phosphate O-acyltransferase)
- Gfap (glial fibrillary acidic protein)
- Grn (granulin precursor)
- Tcf4 (transcription factor 4)
- Zfp469 (zinc finger protein 469)
- Wasf1 (WASP family member 1)
- Tanc2 (tetratricopeptide repeat, ankyrin repeat and coiled-coil containing 2)
- Ash1l (ASH1 like histone lysine methyltransferase)
- Galnt2 (polypeptide N-acetylgalactosaminyltransferase 2)
- Atp2b1 (ATPase plasma membrane Ca2+ transporting 1)
- Stag1 (STAG1 cohesin complex component)
- Wdr81 (WD repeat domain 81)
- Lrpprc (leucine-rich pentatricopeptide repeat containing)
- Hspb1 (heat shock protein family B (small) member 1)
- Deaf1 (DEAF1 transcription factor)
- Csnk2b (casein kinase 2 beta)
- Ap1s2 (adaptor related protein complex 1 subunit sigma 2)
- Sirt5 (sirtuin 5)
- Mto1 (mitochondrial tRNA translation optimization 1)
- Ank3 (ankyrin 3)
- Matr3 (matrin 3)
- Nfasc (neurofascin)

Further genes annotated to more specific terms (20):
- Arc (activity-regulated cytoskeleton-associated protein)
- Bche (butyrylcholinesterase)
- Cartpt (CART prepropeptide)
- Csf2 (colony stimulating factor 2)
- Drd3 (dopamine receptor D3)
- Gja1 (gap junction protein, alpha 1)
- Gnai1 (G protein subunit alpha i1)
- Gnai3 (G protein subunit alpha i3)
- Grp (gastrin releasing peptide)
- Il1a (interleukin 1 alpha)
- Il2 (interleukin 2)
- Il6 (interleukin 6)
- Ngf (nerve growth factor)
- Pdyn (prodynorphin)
- Pomc (proopiomelanocortin)
- Ppargc1a (PPARG coactivator 1 alpha)
- Prep (prolyl endopeptidase)
- Ptgs2 (prostaglandin-endoperoxide synthase 2)
- Tac1 (tachykinin, precursor 1)
- Trh (thyrotropin releasing hormone)
